Gene list: 17952126-SuppTable2
Species: Homo sapiens
Database: Harmonizome dataset GeneSigDB Published Gene Signatures
Study: PMID:17952126
Link: http://genesigdb.org/genesigdb/signaturedetail.jsp?signatureId=17952126-SuppTable2
Set type: PubMedID
Association: gene-PubMedID associations by PubMedID of publication reporting gene signature
Measurement: association by data aggregation

Genes (636):
ABHD14A, ACOT13, ACP6, ACSL5, ADAM10, ADAM12, ADAMTS3, ADAT1, ADO, ADRB2, AGBL5, AGPAT1, AK1, AK2, ALDH1B1, ALDH5A1, ALG6, ALG8, AMD1, AMOTL2, ANAPC13, ANAPC15, ANKFY1, ANP32A, ANTKMT,
ANTXR1, AP1S1, AP2A2, AP3M2, APBA2, APEX2, APOL1, ARAP2, ARF3, ARHGDIB, ARL5A, ARSJ, ASTE1, ATP2A2, ATP5MC1, ATP6V0E2, ATR, ATRN, ATXN10, AURKA, AURKB, B3GAT3, B3GNT1, B4GALT6, BAG5,
BARD1, BCL2, BCL2A1, BCL2L1, BCL7C, BCS1L, BDH1, BDH2, BDNF, BIN3, BIRC5, BLCAP, BLOC1S1, BOLA1, BOLA2, BRCC3, BRIP1, BSCL2, BTD, BUB1, C11orf71, C1orf216, C6orf120, C7orf25, C9orf40,
CADM1, CALD1, CARD10, CAV2, CBR3, CBY1, CCDC15, CCDC28B, CCDC85B, CCL2, CCN1, CCN2, CCNA2, CCND1, CCND3, CCNE1, CCNF, CD302, CD40, CDC42EP3, CDC7, CDCA3, CDCA4, CDK1, CDK5,
CDKN2C, CDKN3, CENPI, CENPS, CFLAR, CHST2, CISD1, CKLF-CMTM1, CLDN11, CLN5, CLN6, CLTB, CMC4, CNN2, COA1, COA4, COG8, COL4A1, COL4A2, COPS7B, CORO1A, COX16, CREBZF, CRIM1, CSTF1,
CSTF2T, CTDSPL, CTNNBIP1, CTPS1, CTSC, CXXC1, CYB5A, CYP24A1, DAG1, DARS2, DBF4, DBI, DCAF8, DCTPP1, DDX11, DEAF1, DENND2B, DEPTOR, DERA, DET1, DFFB, DGCR6L, DHFR, DHODH, DHRS1,
DHRS11, DLEU1, DNA2, DNAAF2, DNPH1, DOK1, DOLK, DPM2, DPM3, DPY19L1, DTYMK, DUT, E2F1, EBAG9, EBP, EDN1, EEF1AKMT3, EEF2KMT, EFCAB13, EFEMP1, EFEMP2, EFHD2, EHD3, EHMT2, EIF2B1,
ELOA, ELOVL6, ELP5, EMC9, EML3, EML4, EN1, ENC1, ENDOD1, ENDOG, ENSA, EPHA2, ERG28, ERLIN1, ERLIN2, ERMP1, ETFB, EXO1, EXOG, EXOSC4, EXTL2, F8A3, FABP4, FAM86B1, FAM8A1,
FANCA, FANCF, FANCL, FARSA, FBN1, FBXL18, FBXO5, FBXO9, FEM1B, FERMT1, FGFBP1, FHOD1, FIRRM, FJX1, FKTN, FN1, FOCAD, FOXD1, FOXL2, FUCA1, FUT4, FZD1, GABBR2, GALNT10, GALNT14,
GALNT6, GBP1, GCHFR, GEMIN4, GEMIN6, GGCX, GINS2, GINS4, GJA9, GLIPR1, GLRX5, GM2A, GMPR2, GPAA1, GPR176, GPR3, GSTT2, GTF3C2, H2AX, HADH, HCFC1R1, HDDC2, HELLS, HEMK2, HES1,
HEXIM1, HHEX, HILPDA, HJURP, HK2, HLA-DPA1, HMBS, HMOX2, HNF1B, HOPX, HOXA1, HOXA10, HOXB7, HYAL2, ICAM1, ICAM3, ICMT, ID1, ID3, IFIT5, IGF2BP3, IGFBP5, IL13RA1, IMP3, INAVA,
INHBB, INTS5, INTS9, IQCC, IRS1, ISG15, ISOC1, ISOC2, IVD, IVNS1ABP, JADE1, JAG1, JPT2, JRK, KANK1, KANK2, KCTD14, KIAA1549L, KIF15, KIF20A, KIFC1, KLHL27, LAGE3, LANCL1, LAPTM5,
LCMT2, LCP1, LEF1, LIPA, LIPT1, LMNB1, LMNB2, LOXL1, LOXL2, LRP8, LSM2, LYPD1, LYSET, M6PR, MALL, MANSC1, MAP3K5, MAPK14, MAT2A, MBTPS2, MCAT, MCCC2, MCM10, MCM3, MDFIC,
MDH2, MEAK7, MECP2, MED22, MEIS2, METTL13, METTL18, MGST2, MIR671, MKI67, MLLT11, MLPH, MLXIP, MPC1, MPHOSPH9, MPPE1, MPZL2, MREG, MRPL24, MRPL34, MRPL40, MRPL57, MRPS11, MRPS14, MRPS17,
MRPS34, MSRB2, MTARC2, MTMR1, MYL9, NAA40, NAAA, NASP, NAV3, NCOR2, NDUFA3, NDUFA7, NDUFAF7, NDUFB7, NDUFS6, NEDD4L, NEIL3, NEK2, NF2, NGF, NHP2, NID1, NLK, NLRP3, NMB,
NME3, NME7, NMU, NNMT, NR2F1, NREP, NRGN, NTHL1, NUAK2, NUBPL, NUDT1, NUDT6, ORC1, OSBPL3, OSTF1, PAGR1, PAN2, PAQR4, PARD6A, PARP2, PCDH7, PCDHGC5, PCSK6, PCYOX1L, PDGFB,
PDLIM5, PDSS1, PEX11B, PEX12, PGAP2, PGP, PGRMC1, PGRMC2, PHTF1, PIGC, PIGF, PIGK, PIGN, PIGO, PIMREG, PIP4K2B, PITX1, PKP4, PLAU, PLCL2, PLCXD1, PLGRKT, PLK2, PLXNA2, PMS1,
PNN, PNPLA4, POGLUT1, POGLUT2, POLA2, POLE2, POLM, POLR1G, POLR2I, POLR2L, POLR3K, PON2, POP5, PPARD, PPIC, PPM1F, PPOX, PPP1R3C, PPP2R2D, PRIM1, PRMT7, PRR16, PRSS23, PSMB10, PSMB9,
PSME3, PSME3IP1, PSRC1, PTCD2, PTDSS1, PTPN18, PTPRN2, PUDP, PWP2, PXMP4, PYCARD, PYCR3, RAB27A, RAB38, RABIF, RAD51C, RAD54B, RANBP6, RBL2, RBM8A, RFC3, RGS4, RGS7, RHOBTB3, RIDA,
RMDN3, RNASET2, RNFT2, ROR1, RPS6KB2, RRAGA, RRM2, RRS1, RSAD1, RTL10, SAC3D1, SAXO6, SCAND1, SDC2, SDHAF3, SEPHS1, SEPTIN7, SERPINE1, SETMAR, SH2D4A, SHMT1, SIX1, SKP2, SLC16A7, SLC25A11,
SLC25A12, SLC25A20, SLC26A2, SLC37A4, SLC38A6, SLC39A8, SLC43A3, SLC5A6, SLFN12, SMARCD2, SMCO4, SMTN, SMURF2, SNRNP25, SNU13, SOX9, SPARC, SPC25, SPIN2A, SPTSSA, SRF, SRGN, SRSF7, SRSF8, SSX2IP,
ST3GAL4, STX10, STX8, SUB1, SURF2, SYNJ2BP, SYNPO, SZRD1, TACSTD2, TAGLN, TARDBP, TASP1, TBC1D2, TBC1D2B, TBL1X, TCTA, TCTN3, TEX261, TGFB2, TGFBI, TGFBR2, TGIF2, TGM2, THAP10, THAP11,
THBS1, THTPA, THYN1, TIMM10, TIMM8A, TIMM8B, TLE4, TLR4, TM7SF2, TM7SF3, TMCO6, TMEM109, TMEM14A, TMEM160, TMEM177, TMEM223, TMEM80, TMSB15B, TMX1, TMX4, TNFAIP1, TNNI3K, TNS3, TOP2A, TOR3A,
TPM4, TRAM2, TREX1, TRIAP1, TRIM14, TRIM34, TRMT2B, TSEN2, TSPAN1, TSPAN4, TTLL12, TTLL4, TTPAL, TUBB, TUG1, TUSC2, TXN2, TYW2, UBQLN2, UBR7, UBTF, UBXN8, UCP2, UGGT2, UQCR10,
UROS, USB1, USP13, USP18, UTP3, VANGL1, VCAN, VCL, VOPP1, WDCP, WDR5B, WDR7, WDR76, WDR77, WNT5A, WTAP, WWC1, XPA, YLPM1, ZBED8, ZBTB14, ZBTB18, ZBTB25, ZDHHC3, ZDHHC4,
ZFHX4, ZHX3, ZMYM3, ZNF174, ZNF22, ZNF239, ZNF285, ZNF365, ZNF512B, ZNF93, ZNRD2
